# MAP3K4

Organism: Homo sapiens
Source: Harmonizome dataset KEA Substrates of Kinases
Set type: kinase
Association: substrate-kinase associations from low-throughput or high-throughput phosphoproteomics data
Measurement: association by data aggregation

mitogen-activated protein kinase kinase kinase 4. The central core of each mitogen-activated protein kinase (MAPK) pathway is a conserved cascade of 3 protein kinases: an activated MAPK kinase kinase (MAPKKK) phosphorylates and activates a specific MAPK kinase (MAPKK), which then activates a specific MAPK. While the ERK MAPKs are activated by mitogenic stimulation, the CSBP2 and JNK MAPKs are activated by environmental stresses such as osmotic shock, UV irradiation, wound stress, and inflammatory factors. This gene encodes a MAPKKK, the MEKK4 protein, also called MTK1. This protein contains a protein kinase catalytic domain at the C terminus. The N-terminal nonkinase domain may contain a regulatory domain. Expression of MEKK4 in mammalian cells activated the CSBP2 and JNK MAPK pathways, but not the ERK pathway. In vitro kinase studies indicated that recombinant MEKK4 can specifically phosphorylate and activate PRKMK6 and SERK1, MAPKKs that activate CSBP2 and JNK, respectively but cannot phosphorylate PRKMK1, an MAPKK that activates ERKs. MEKK4 is a major mediator of environmental stresses that activate the CSBP2 MAPK pathway, and a minor mediator of the JNK pathway. Several alternatively spliced transcripts encoding distinct isoforms have been described. [provided by RefSeq, May 2014] (NCBI Entrez Gene Database, 4216)

Genes (8):
MAP2K1, MAP2K6, MAP3K4, MAP4K3, MAPK10, MAPK8, MAPK9, MINK1

Link: http://www.ncbi.nlm.nih.gov/gene/4216
